# TSC22D2

Organism: Homo sapiens
Source: miEAA, NPInter mature

microRNAs (132):
hsa-miR-3167, hsa-miR-548o-3p, hsa-miR-1297, hsa-miR-205-3p, hsa-miR-320e, hsa-miR-224-3p, hsa-miR-520a-3p, hsa-miR-486-3p, hsa-miR-493-5p, hsa-miR-16-1-3p, hsa-miR-520c-3p, hsa-miR-338-3p, hsa-miR-379-3p, hsa-miR-193a-3p, hsa-miR-1284, hsa-miR-103a-2-5p, hsa-miR-653-5p, hsa-miR-520b-3p, hsa-miR-802, hsa-miR-758-3p, hsa-miR-3128, hsa-miR-1283, hsa-miR-129-5p, hsa-miR-4272, hsa-miR-29b-2-5p,
hsa-miR-302c-3p, hsa-miR-511-5p, hsa-miR-513a-3p, hsa-miR-503-3p, hsa-miR-625-3p, hsa-miR-26a-2-3p, hsa-miR-647, hsa-miR-543, hsa-miR-182-3p, hsa-miR-320a-3p, hsa-miR-513b-5p, hsa-miR-144-3p, hsa-miR-600, hsa-miR-146a-3p, hsa-miR-195-3p, hsa-miR-29a-5p, hsa-miR-181c-3p, hsa-miR-876-3p, hsa-miR-9-3p, hsa-miR-302b-3p, hsa-miR-1260a, hsa-miR-194-5p, hsa-miR-302d-3p, hsa-miR-139-3p, hsa-miR-4257,
hsa-miR-185-3p, hsa-miR-524-3p, hsa-miR-4299, hsa-miR-494-3p, hsa-miR-21-3p, hsa-miR-582-3p, hsa-miR-373-3p, hsa-miR-409-3p, hsa-miR-148a-3p, hsa-miR-944, hsa-miR-520d-3p, hsa-miR-181d-5p, hsa-miR-659-3p, hsa-miR-15b-5p, hsa-miR-517-5p, hsa-miR-339-5p, hsa-miR-548t-5p, hsa-miR-152-3p, hsa-miR-517c-3p, hsa-miR-381-3p, hsa-miR-466, hsa-miR-106b-3p, hsa-miR-424-5p, hsa-miR-181b-5p, hsa-miR-129-2-3p,
hsa-miR-4465, hsa-miR-571, hsa-miR-1250-5p, hsa-miR-27b-3p, hsa-miR-1294, hsa-miR-98-5p, hsa-miR-2116-3p, hsa-miR-604, hsa-miR-154-3p, hsa-miR-498-5p, hsa-miR-1298-5p, hsa-miR-1267, hsa-miR-1182, hsa-miR-27a-3p, hsa-miR-1224-3p, hsa-miR-409-5p, hsa-miR-221-3p, hsa-miR-485-3p, hsa-miR-181a-3p, hsa-miR-22-3p, hsa-miR-1204, hsa-miR-3064-3p, hsa-miR-26b-3p, hsa-miR-302a-3p, hsa-miR-3529-5p,
hsa-miR-497-3p, hsa-miR-4306, hsa-miR-3125, hsa-miR-4262, hsa-miR-302e, hsa-miR-372-3p, hsa-miR-4282, hsa-miR-374a-3p, hsa-miR-320c, hsa-miR-101-3p, hsa-miR-29a-3p, hsa-miR-1207-3p, hsa-miR-877-3p, hsa-miR-548n, hsa-miR-203a-3p, hsa-miR-744-3p, hsa-miR-188-3p, hsa-miR-320d, hsa-miR-32-3p, hsa-miR-320b, hsa-miR-520e-3p, hsa-miR-323a-3p, hsa-miR-1227-3p, hsa-miR-300, hsa-miR-92a-1-5p,
hsa-miR-658, hsa-miR-30b-3p, hsa-miR-4644, hsa-miR-4259, hsa-miR-4311, hsa-miR-487a-3p, hsa-miR-1260b
